# Arboleda-Tham syndrome

Organism: Rattus norvegicus
Source: Alliance of Genome Resources disease annotations
Evidence codes: IEA electronic annotation

An autosomal dominant intellectual developmental disorder that has material basis in an autosomal dominant mutation of the KAT6A gene on chromosome 8p11.21.

Associated genes (1):
- Kat6a (lysine acetyltransferase 6A): implicated via orthology, IEA based on KAT6A (Hsa)

Identifier: DOID:0070062
Synonyms: ARTHS; autosomal dominant intellectual disability-craniofacial anomalies-cardiac defects syndrome; autosomal dominant mental retardation 32; autosomal dominant non-syndromic intellectual disability 32; KAT6A-RELATED CONDITION; KAT6A-RELATED DISORDERS
Parent terms: is a autosomal dominant intellectual developmental disorder; is a microcephaly; is a syndrome; is a Multiple Abnormalities; is a Developmental Disabilities
